Organism: Homo sapiens
Source: ChEA3, ARCHS4 co-expression library
Content: the 300 genes whose expression follows the factor's most closely across public RNA-seq samples

Co-expressed genes (300):
CDY1, PRYP4, XKRY, CDY2A, H2BW1, TBL1YP1, XKRYP7, BPY2, BPY2B, BPY2C, DPRX, PRYP3, PRAMEF19, FOXR1, DUXA, TPRX1, PRAMEF18, PRAMEF22, ZSCAN5B, PRAMEF15, PRAMEF6, HNRNPCL3, KHDC1P1, TPRX2, CFTRP3,
ZNF735, PRAMEF9, PRAMEF5, PRAMEF4, C1DP2, DAZ4, PRAMEF25, CATSPER4, ZNF280A, CATSPER3, KHDC1L, ZPBP, PRAMEF11, BECN2, PRAMEF27, PRAMEF20, ZIM3, DUXB, IL1RAPL2, TBL1Y, UBTFL5, KLF17, C1DP4, TRIM75, BRDT,
ZSCAN4, ZNF723, TGIF2LY, SHBG, LEUTX, PRAMEF26, CT55, RXFP2, SOHLH1, ZNF679, PRAMEF17, TRIM60, CATSPER1, UBTFL3, DPPA3, DPPA3P2, MBD3L2, RBMXP2, ADCY10, IL1RAPL1, SOX15, PRR23B, RPS4Y2, FHL5, TACR3,
MBOAT1, MAGEA9B, KLHL10, CCNE1, TEX11, HSFY1, HNRNPCL4, PIWIL1, ARGFXP1, TAF7L, TUBD1, ATP1B3P1, AURKC, PDCL3, LRGUK, TRIM61, GIP, NANOGNB, BIK, AKAP3, HSFY2, ZNF555, RHOXF1, LHCGR, FKBPL,
NR5A1, ARL4D, HNRNPCL1, DPPA5, PIWIL3, SLC26A8, TLR10, IL17B, KHDC3L, IFIT1B, SSU72L5, TSSK4, GATA6, PRELID3BP4, SRY, SIRT4, SSX4, SSX4B, SNAI1P1, PTBP1P, RNASE9, FAM151A, SSU72L1, WDR31, OR8B5P,
SSU72L2, AIRE, HPRT1, SSU72L6, PRSS58, S1PR3, PRAMEF33, HDGFL1, CYP21A1P, UBTFL1, CCDC39, SIAH1, ALPG, PKD1L3, ATP5PBP7, PRAMEF10, PRAMEF35P, NAA11, UBTFL2, TMEM92, PIWIL2, ZNF728, MAJIN, FIGLA, GINS3,
FRAT2, SSU72L4, HNRNPCL2, DPPA2, ZNF296, SLC35E4, IL23A, ZNF705D, PRAMEF30P, ELOBP2, CCDC40, MFSD2A, CSMD1, LPO, MKRN4P, GDF9, ASZ1, ART3, SSU72L3, CCNA1, DNAJC15, PRSS41, IL18R1, DNAH7, ACTL8,
TCF24, SNAPC2, COA5, ZNF534, GUSB, TBPL1, ABCC6P1, DACT3, DMRT1, SERTAD3, MBD3L5, CFAP58, TAFA3, DDX25, KCNMB4, RUNX3, OOSP2, DNAI1, CCNB1, LYPD4, KDM4E, FMR1NB, TAS1R1, GPATCH3, ASCL1,
MEI1, MPC1L, POLR3A, YRDC, DPY19L2P1, ZNF733P, HYLS1, CATSPER2, TMSB4Y, FAM162B, PRAMEF12, UBE2C, TIMM8A, NR0B1, CENPA, ZP4, RMDN2, YPEL2, UBE2O, SSX2, SLC6A5, TOR1B, ALG1L15P, ZNF734P, KHDC1,
METTL21A, RPL10L, TSSK2, HES7, TRIM64FP, RPP25, SPATA16, FOXI3, CEACAMP8, MFAP1, NRBF2, SSX6P, SERTAD1, AMD1, PTBP1, HENMT1, SPMIP9, DAZ1, CATSPER2P1, PRAMEF14, RPS17P11, LRAT, ORC6, GGA1, SSX2B,
BZW1P2, YY1, TFB2M, RTP3, SYT6, IGHVII-44-2, TRIAP1P1, ZNF716, PICK1, ZNF479, IGHEP1, MED26, ZNF394, EIF4A3P1, RFPL4A, OR8G5, RBP7, CPEB1, H1-7, RSPH10B, APOL6, ZP2, SPATA2, DNAH11, HHLA2,
ATG3, ZNF705G, RPL7L1, EID3, C1DP3, NUFIP1, TRIM51BP, KLC3, IL1R2, COBL, TAF13, ZSCAN5A, PSORS1C2, CUL2, OOEP, RHEBL1, ZNF676, PABPN1L, CTC1, PLCD4, COX7B2, AACS, NOL9, HMBOX1, TEX19

Transcription factor: ARGFX (arginine-fifty homeobox)
